CTSZ
Homo sapiens, Harmonizome dataset Pathway Commons Protein-Protein Interactions

cathepsin Z. The protein encoded by this gene is a lysosomal cysteine proteinase and member of the peptidase C1 family. It exhibits both carboxy-monopeptidase and carboxy-dipeptidase activities. The encoded protein has also been known as cathepsin X and cathepsin P. This gene is expressed ubiquitously in cancer cell lines and primary tumors and, like other members of this family, may be involved in tumorigenesis. [provided by RefSeq, Oct 2008] (NCBI Entrez Gene Database, 1522)

Link: http://www.ncbi.nlm.nih.gov/gene/1522
Set type: interacting protein
Association: protein-protein associations from low-throughput or high-throughput protein-protein interaction data
Measurement: association by data aggregation

Genes (11):
- KRTAP5-9 (keratin associated protein 5-9)
- CLTA (clathrin light chain A)
- HSPA8 (heat shock protein family A (Hsp70) member 8)
- HNF4A (hepatocyte nuclear factor 4 alpha)
- CLTC (clathrin heavy chain)
- HNF1A (HNF1 homeobox A)
- FBXO6 (F-box protein 6)
- AGT (angiotensinogen)
- DNAJC6 (DnaJ heat shock protein family (Hsp40) member C6)
- UBC (ubiquitin C)
- NEDD8 (NEDD8 ubiquitin like modifier)
